absent eccrine glands
Mus musculus, Mouse Genome Informatics, Mammalian Phenotype annotations of single-gene genotypes

absence of the coiled tubular glands situated on the digits and footpads of the paws of rodents, and both in the histologically thick skin of the palmar and plantar surfaces and in the thin skin that covers most of the rest of the body in humans

Identifier: MP:0000577
Parent terms: is a decreased eccrine gland number

Genes whose perturbation gives this phenotype (2):
- Eda (ectodysplasin-A): Eda<Ta-6J>/Y PMID:14506134; Eda<Ta>/Y PMID:2348861
- Traf6 (TNF receptor-associated factor 6): Traf6<tm1Jino>/Traf6<tm1Jino> PMID:12060722
